CHEMBL202875
Homo sapiens, DSigDB

Evidence: Therapeutic Target Database

Inhibitor (4):
MMP12, MMP2, MMP21, MMP9
